# PMC8070608 F2

Organism: Homo sapiens
Source: Enrichr library PFOCR Pathways 2023
Set type: genes read from a pathway figure of a published paper
Resource: https://pfocr.wikipathways.org/

Genes (11):
FOXC2, MTOR, PML, RALGDS, RARA, S100A10, SMAD2, SMAD3, SMAD4, TGFB1, TGFBR1

Study: PMC8070608
